GO term: phosphopantothenate--cysteine ligase activity
Species: Rattus norvegicus
Database: Gene Ontology annotations
Description: Catalysis of the reaction: CTP + (R)-4'-phosphopantothenate + L-cysteine = CMP + diphosphate + (R)-4'-phosphopantothenoyl-L-cysteine. Cysteine can be replaced by some of its derivatives.
Identifier: GO:0004632
Synonyms: phosphopantothenate-cysteine ligase activity; phosphopantothenoylcysteine synthetase activity
Parent terms: is a acid-amino acid ligase activity
Aspect: molecular function
Evidence codes: IBA biological aspect of ancestor; IEA electronic annotation; ISO sequence orthology

Genes annotated directly (1):
- Ppcs (phosphopantothenoylcysteine synthetase): enables, IBA; IEA; ISO
